Organism: Homo sapiens
Source: ChEA3 tissue library, pancreas
Content: genes co-expressed with the factor in samples of this tissue

Co-expressed genes (300):
SACK1A, PTCH2, TAF1D, FCGR2A, TMEM107, MICA, CSPG4P3Y, ST8SIA1, DEFT1P, CSKMT, WDR74, PRR30, RP11-505K1.1, FAM197Y4, BLTP3A, ASB10, UBQLN4P2, FLYWCH1P1, PLCG2, RP11-52B19.8, CTD-2593A12.3, TRO, FAM90A17, VPREB1, CICP1,
KRT84, ELOA3DP, CTC1, RP11-162O12.1, AC010141.8, KRTAP10-8, OR4X1, OR2T6, RP11-823P9.3, RP11-536C10.14, MAPK9, HNF4GP1, AC079355.1, RP11-81M19.1, FKRP, MYOD1, CKBP1, EIF4A2, DMRTB1, FAM197Y7, TSPY25P, GAPDHP53, AC105443.2, S1PR3, OR4K3,
DUX4L33, AC010141.6, SNX33P1, GRAMD4P2, OPN1LW, CABP2, RP11-285M22.2, KIR3DL3, MTND6P16, RP11-19P22.7, RP11-395C17.1, PRAMEF30P, GLRX5, RP11-497H16.5, OR4H12P, RP11-793H4.1, KRTAP10-5, AC007274.2, TMCC1P1, H4C4, ARGFXP1, RP11-74K11.1, LELP1, SERPINA13P, ELOA2,
MTCO3P31, RP11-440J4.2, OR10K2, LYZL6, OR4D11, CTC-280C13.1, SPATA31D4, ADCY9, KIN, OR1S2, CCDC182, REXO1L1P, RP5-947P14.2, MAGED4, CICP23, RP11-419L9.1, PATE2, H4C16, AC125634.1, DNAJB8, HTR3D, GARIN3, ADAM6, OSBPL10, SLC33A1,
NANOS2, VN1R7P, NPAP1P4, OR7E53P, KRTAP10-9, H1-4, DNM1P47, SPMIP7, CLUHP8, OR10J9P, PRKACG, SLC7A15P, IL6RP1, FAM197Y8, RP11-775L16.1, CDY20P, FAM8A2P, OR9G9, MAS1LP2, PUS7L, CLUHP1, RP11-1280N14.3, AC006335.10, RHO, MTCYBP1,
OR11G2, CSHL1, OR2T5, OR5I1, ZNF844, SIGLEC21P, NKAIN1P1, RP11-1081L13.3, RP11-14J7.7, PCSK5, ELK1P1, LINC02914, LRIT1, PPEF2, E2F4P1, TOR1AIP2, RP11-554D14.1, TPRX2, FEM1A, RP11-347H15.6, KLF18, FGGY, OR8C1P, RP11-419C19.1, HJV,
SNHG33, PPIP5K2, PRB4, TAAR4P, REXO1L8P, RP11-20B24.3, ACE3P, AC009299.4, RP11-511P7.4, OR2T3, DUX4L46, DAZ3, FAM166AP9, FAM231A, PRM2, AC114783.1, CCDC140, TSPY9, TTC7B, OR4S1, CCND3P2, H2BC5, OR5BB1P, RP11-583F24.4, KRT71,
TARS2P1, SLC22A12, RP11-810K23.6, ZNF562, CTB-25J19.1, OR1I1, LRTM2, NPAP1P6, KCNK18, RP11-536C10.11, AE000660.4, PRAMEF32P, MED15P1, RP11-25D10.1, KRT77, SPATA31D5P, FAM90A12, TCP10L3, LA16C-60G3.7, LRRC3B, RP5-1128N12.2, RILPL2, OR8D2, H4C5, NCR2,
RP11-10O17.1, MAS1LP1, AC010141.4, OR2G6, CIMIP4, CLEC4E, RP11-274B18.3, TBPL2, PSEN2, SMAD2, VN1R6P, TTTY25P, RIMBP3, TLR12P, OR9G4, WDR31, MED9, ABCD1P4, RP11-61D1.3, FAM27E3, CLN5, MTND2P20, VN1R4, OR5BD1P, RP11-536C10.21,
KCNE1, TSPY3, OR11A1, DACT3, DNM1P34, KRT37, GPR139, OR51D1, CYP11B2, H4C2, SPATA31B1P, HNRNPA1P54, ROCK1P1, FTO, NEFHP1, MOXD2P, RP11-362I1.2, STK33, OR2T11, C4orf50, NF1P6, REXO1L3P, RP11-778D9.9, NOBOX, MTRNR2L3,
GOT1L1, RP11-794P6.2, KYNU, TUBB8P5, AC006335.6, TTI2, VSX2, WFDC6, BX004987.1, RP11-395L14.13, MTCO2P25, MCF2L2, DNM1P51, USP9YP11, OR5F2P, AC008132.13, RP11-228G3.1, BIN2P2, AC007967.2, AC007322.7, SPATA31E1, NDUFB1, ALOX15P2, RP11-124L9.6, FECHP1,
MAPKAPK5P1, ALG11, RP11-1H8.4, LRIT2, AC009947.2, RP11-107P7.6, ST6GALNAC2P1, OR6U2P, KRTAP5-3, LINC02898, CCDC125, PHKG1P2, SAPCD2P2, GU182352.1, GJA8, RP11-539D10.1, H2BC18, OR8B8, FYB2, MTO1, RP11-124L9.2, RP11-690C23.4, SMG1P7, CYB5R4, WDR89

Transcription factor: ZNF354B (zinc finger protein 354B)
